# Kabuki syndrome

Organism: Homo sapiens
Source: Enrichr library Rare Diseases GeneRIF Gene Lists
Set type: genes associated with a disease
Resource: https://www.ncbi.nlm.nih.gov/gene/about-generif

Genes (15):
- SOX3 (SRY-box transcription factor 3)
- RBBP5 (RB binding protein 5, histone lysine methyltransferase complex subunit)
- HNRNPK (heterogeneous nuclear ribonucleoprotein K)
- SCN1A (sodium voltage-gated channel alpha subunit 1)
- ASH2L (ASH2 like, histone lysine methyltransferase complex subunit)
- SMARCA4 (SWI/SNF related BAF chromatin remodeling complex subunit ATPase 4)
- KMT2A (lysine methyltransferase 2A)
- KMT2D (lysine methyltransferase 2D)
- RAP1A (RAP1A, member of RAS oncogene family)
- CHD7 (chromodomain helicase DNA binding protein 7)
- KDM6A (lysine demethylase 6A)
- TGFBR1 (transforming growth factor beta receptor 1)
- TGFBR2 (transforming growth factor beta receptor 2)
- FLRT3 (fibronectin leucine rich transmembrane protein 3)
- MACROD2 (mono-ADP ribosylhydrolase 2)
